Ewingella americana ATCC 33852: curated Gene Ontology annotations
Source: UniProt-GOA
Evidence codes: EXP inferred from experiment

protein serine kinase activity (molecular function, GO:0106310)
- hopBF1 (Type III effector protein HopBF1): enables, EXP PMID:31522888
